# Interstitial fibroblast - Prostate Gland

Organism: Homo sapiens
Source: Enrichr library HuBMAP ASCTplusB augmented 2022
Set type: marker genes of a cell type
Resource: https://hubmapconsortium.github.io/ccf-asct-reporter/

Genes (100):
- A2M (alpha-2-macroglobulin)
- ABCA8 (ATP binding cassette subfamily A member 8)
- ACKR1 (atypical chemokine receptor 1 (Duffy blood group))
- ACTA2 (actin alpha 2, smooth muscle)
- ACTG2 (actin gamma 2, smooth muscle)
- ADAM33 (ADAM metallopeptidase domain 33)
- ADAMTS2 (ADAM metallopeptidase with thrombospondin type 1 motif 2)
- AEBP1 (AE binding protein 1)
- ARHGEF15 (Rho guanine nucleotide exchange factor 15)
- C1QA (complement C1q A chain)
- C1QB (complement C1q B chain)
- C1QC (complement C1q C chain)
- C1QTNF7 (C1q and TNF related 7)
- C1S (complement C1s)
- C7 (complement C7)
- CD2 (CD2 molecule)
- CD248 (CD248 molecule)
- CD3E (CD3 epsilon subunit of T-cell receptor complex)
- CD53 (CD53 molecule)
- CD93 (CD93 molecule)
- CMKLR1 (chemerin chemokine-like receptor 1)
- CNN1 (calponin 1)
- COL15A1 (collagen type XV alpha 1 chain)
- COL1A2 (collagen type I alpha 2 chain)
- CPA3 (carboxypeptidase A3)
- CPXM2 (carboxypeptidase X, M14 family member 2)
- DCN (decorin)
- DES (desmin)
- ECM2 (extracellular matrix protein 2)
- EDNRB (endothelin receptor type B)
- FGL2 (fibrinogen like 2)
- FILIP1L (filamin A interacting protein 1 like)
- FLT1 (fms related receptor tyrosine kinase 1)
- FOXF1 (forkhead box F1)
- FRZB (frizzled related protein)
- GIMAP4 (GTPase, IMAP family member 4)
- GIMAP5 (GTPase, IMAP family member 5)
- GIMAP7 (GTPase, IMAP family member 7)
- GIMAP8 (GTPase, IMAP family member 8)
- GPR34 (G protein-coupled receptor 34)
- GSTM5 (glutathione S-transferase mu 5)
- GYPC (glycophorin C (Gerbich blood group))
- IRAG1 (inositol 1,4,5-triphosphate receptor associated 1)
- ISLR (immunoglobulin superfamily containing leucine rich repeat)
- ITGA8 (integrin subunit alpha 8)
- ITIH5 (inter-alpha-trypsin inhibitor heavy chain 5)
- JAML (junction adhesion molecule like)
- JCHAIN (joining chain of multimeric IgA and IgM)
- KCNMB1 (potassium calcium-activated channel subfamily M regulatory beta subunit 1)
- LCP2 (lymphocyte cytosolic protein 2)
- LDB2 (LIM domain binding 2)
- LMOD1 (leiomodin 1)
- MAOB (monoamine oxidase B)
- MASP1 (MBL associated serine protease 1)
- MFAP4 (microfibril associated protein 4)
- MGP (matrix Gla protein)
- MMP2 (matrix metallopeptidase 2)
- MPEG1 (macrophage expressed 1)
- MRGPRF (MAS related GPR family member F)
- MS4A4A (membrane spanning 4-domains A4A)
- MXRA5 (matrix remodeling associated 5)
- MYH11 (myosin heavy chain 11)
- MYOCD (myocardin)
- OGN (osteoglycin)
- OLFML1 (olfactomedin like 1)
- OMD (osteomodulin)
- P2RX1 (purinergic receptor P2X 1)
- PAMR1 (peptidase domain containing associated with muscle regeneration 1)
- PDGFRA (platelet derived growth factor receptor alpha)
- PDGFRB (platelet derived growth factor receptor beta)
- PIEZO2 (piezo type mechanosensitive ion channel component 2)
- PLN (phospholamban)
- PLVAP (plasmalemma vesicle associated protein)
- PODN (podocan)
- POSTN (periostin)
- PRELP (proline and arginine rich end leucine rich repeat protein)
- PRRX1 (paired related homeobox 1)
- PTGDS (prostaglandin D2 synthase)
- PTGIS (prostaglandin I2 synthase)
- RAMP3 (receptor activity modifying protein 3)
- RASL12 (RAS like family 12)
- RGN (regucalcin)
- SCN7A (sodium voltage-gated channel alpha subunit 7)
- SELP (selectin P)
- SERPINF1 (serpin family F member 1)
- SFRP2 (secreted frizzled related protein 2)
- SGCA (sarcoglycan alpha)
- SPARCL1 (SPARC like 1)
- SRD5A2 (steroid 5 alpha-reductase 2)
- SULF1 (sulfatase 1)
- SYNPO2 (synaptopodin 2)
- TAGLN (transgelin)
- TCF21 (transcription factor 21)
- TEK (TEK receptor tyrosine kinase)
- THY1 (Thy-1 cell surface antigen)
- TMEM119 (transmembrane protein 119)
- TNS1 (tensin 1)
- TPSAB1 (tryptase alpha/beta 1)
- TRPC4 (transient receptor potential cation channel subfamily C member 4)
- VSIG4 (V-set and immunoglobulin domain containing 4)
